tubulin binding
Homo sapiens, Harmonizome dataset GO Molecular Function Annotations 2023

Interacting selectively and non-covalently with monomeric or multimeric forms of tubulin, including microtubules. (Gene Ontology, GO_0015631)

Link: http://amigo.geneontology.org/amigo/term/GO:0015631
Set type: molecular function
Association: gene-molecular function associations from curated gene annotations
Measurement: association by literature curation

Genes (323):
ABRAXAS1, ABRAXAS2, AGBL1, AGBL4, AGBL5, AGTPBP1, ALDOA, ALMS1, APC, APC2, APPL1, ARHGEF2, ARHGEF7, ARL3, ARL4C, ARL8A, ARL8B, ATF5, B9D2, BBS4, BCAS3, BEX4, BIRC5, BLOC1S2, BRCA1,
BRCA2, BRSK1, C10orf90, CAMSAP1, CAPN6, CCDC170, CCDC181, CCDC61, CCDC66, CCDC69, CCDC88A, CCDC88B, CCDC88C, CCSAP, CCSER2, CCT5, CDK5, CDK5R1, CDK5RAP2, CENPE, CEP295, CEP295NL, CEP44, CEP57, CEP57L1,
CETN3, CFAP157, CGN, CHP1, CIMAP3, CKAP5, CLASP1, CLASP2, CLIP1, CLIP2, CLIP3, CPAP, CRIPT, DAG1, DCDC1, DCTN1, DCX, DDX3X, DIP2B, DIXDC1, DLEC1, DLGAP5, DNAI7, DNAL1, DNM1,
DNM1L, DNM2, DNM3, DRC4, DRG1, DST, DYNC1I1, EFHC1, EMD, EML1, EML2, EML3, EML4, EML5, EML6, ENKD1, EZR, FAM110C, FAM161A, FGF13, FHDC1, FMN1, FMR1, FNTA, FSD1,
FTCD, FYN, GABARAP, GABARAPL1, GABARAPL2, GAPDH, GAS2L1, GAS2L2, GAS2L3, GIT1, GJA1, GJB6, GOLGA2, GPAA1, GTSE1, HAUS6, HAUS8, HDAC6, HDGFL3, HOOK1, HOOK2, HOOK3, HTT, IFT74, IFT81,
INO80, IRAG2, JMY, KATNA1, KATNB1, KIF12, KIF13A, KIF13B, KIF14, KIF15, KIF16B, KIF17, KIF18A, KIF18B, KIF19, KIF1A, KIF1B, KIF1C, KIF20A, KIF20B, KIF21A, KIF21B, KIF22, KIF23, KIF25,
KIF26A, KIF27, KIF28P, KIF2A, KIF2B, KIF2C, KIF3A, KIF3B, KIF3C, KIF5A, KIF5B, KIF5C, KIF6, KIF7, KIF9, KIFC1, KIFC2, KIFC3, KRIT1, LRPPRC, LRRC61, LRRK2, MACO1, MAP10, MAP1A,
MAP1B, MAP1LC3A, MAP1LC3B, MAP1LC3B2, MAP1S, MAP2, MAP4, MAP4K4, MAP6, MAP6D1, MAP7D3, MAP9, MAPRE2, MAPRE3, MAPT, MARK4, MAST1, MAST2, MID1, MID2, MTCL1, MTUS1, MTUS2, MX1, MX2,
NAV3, NCALD, NDE1, NDEL1, NDRG1, NEDD1, NEFH, NEFM, NISCH, NLRP5, NME8, NUMA1, NUSAP1, OFD1, OPA1, PACRG, PAFAH1B1, PAK1, PDCD5, PEX14, PHF6, PLK1, POLB, PPP1R42, PRC1,
PRKN, PRNP, PRUNE1, PSRC1, RAB11A, RAB11FIP5, RABGAP1, RACGAP1, RAD51D, RAE1, RCC2, REEP1, REEP2, REEP3, REEP4, RGS14, RITA1, RMDN1, RMDN2, RMDN3, RP1, RPS3, S100A8, S100A9, SACK1D,
SAXO1, SAXO2, SAXO6, SBDS, SETD2, SGIP1, SKA1, SKA2, SMC3, SNCA, SPACA9, SPAG5, SPAG6, SPAST, SPATA4, SPC24, SPEF1, SPMIP6, SSNA1, STARD9, STMN1, STMN2, STMN3, STMN4, STMND1,
SUN2, SVBP, TAOK1, TBCA, TBCD, TBCE, TBCEL, TERF1, TOGARAM1, TOGARAM2, TPGS1, TPPP, TPPP2, TPPP3, TPR, TRAPPC14, TRIM36, TRPV4, TTLL1, TTLL11, TTLL12, TTLL13, TTLL2, TTLL4, TTLL5,
TTLL6, TTLL7, TTLL9, TUBGCP2, TUBGCP3, TUBGCP4, TUBGCP5, TUBGCP6, UNC5C, UXT, VAPA, VAPB, VASH2, VBP1, WASH2P, WASH3P, WASH4P, WASH6P, WASHC1, WASL, WHAMM, WIPF3, ZNF207
